# Bartter disease type 5

Organism: Rattus norvegicus
Source: Rat Genome Database disease ontology annotations
Evidence codes: ISO sequence orthology

A Bartter disease that has material basis in mutation in the MAGED2 gene on chromosome Xp11.

Genes annotated directly (1):
- Maged2 (MAGE family member D2): ISO from OMIM; ISO from ClinVar PMID:25741868

Identifier: DOID:0110147
Synonyms: BARTS5; Bartter syndrome, type 5, antenatal, transient; MAGED2-RELATED CONDITION; transient antenatal Bartter syndrome-5
Parent terms: is a Bartter disease
